Organism: Homo sapiens
Source: Harmonizome dataset MotifMap Predicted Transcription Factor Targets
Set type: transcription factor
Association: target gene-transcription factor associations predicted using known transcription factor binding site motifs
Measurement: association by computational motif search

Genes (14):
SLC25A47, HSD17B8, CNOT9, TBC1D22A, MDK, FDX2, LIN28A, USHBP1, MIR5193, ARHGAP45, EPHB6, TPM2, TPCN1, PPM1G

Gene list: COUPTF
